GO term: T cell proliferation
Species: Gallus gallus
Database: Gene Ontology annotations
Description: The expansion of a T cell population by cell division. Follows T cell activation.
Identifier: GO:0042098
Synonyms: T lymphocyte proliferation; T-cell proliferation; T-lymphocyte proliferation
Parent terms: is a T cell activation; is a lymphocyte proliferation
Aspect: biological process
Evidence codes: IEA electronic annotation

Genes annotated directly: involved in, IEA (4):
CTPS1, LMBR1L, MSN, RASGRP1
